LINC02901 (Homo sapiens): relations recorded in curated interaction databases

LINC02901 interacts with RNF123 (BioGRID) [PMID 29676528].